# GPR143 IDG GPCR ARCHS4 coexpression

Organism: Homo sapiens
Source: Enrichr library ARCHS4 IDG Coexp
Set type: genes whose expression correlates most with the named gene across public RNA-seq samples
Resource: http://amp.pharm.mssm.edu/archs4

Genes (299):
PIGF OACYLP PELI2 TULP4 EARS2 PSMB6 CITED1 BIRC7 CDK7 SACK1E CTC-512J14.5 NAGA ZFYVE16 KRT18P33 CHURC1 PSMA5 SSX4 CERT1 SLC35E1P1 CH507-9B2.3 AIMP2 ZNF44 MOSPD1 EIF3I PSMD12
PRR5-ARHGAP8 SPMIP2 MTMR2 LYSET RAB39A TDRD7 GSTP1 TMEM11 EEF1A1P20 NAV2 ZNF256 NARS1 SSX4B CLNS1A TXLNA PSMA7 C6orf62 DCUN1D5 MLANA SLC5A10 RANBP17 XYLT2 KRTAP19-1 ERVMER34-1 QPCT
TRIM26 RPS3P2 MCC DNAJC16 ANKRD40 SLC24A5 SLC35B1 SLC35C1 GALNTL6 RP11-35N6.6 C18orf54 RP11-123C21.2 CTD-2301A4.3 TMEM33 RNF144B PAICS CSTF1 BACE2 ANAPC15 RP11-382D8.3 TOR1AIP2 GLMP H2AZ1 RP11-532F6.2 ZC3H13
AP1S2 HLA-L TSBP1 PPFIBP2 RSF1 NMRK2 TYR PSMD14 RP11-241F15.3 RP11-386I23.1 UGCG DERA NT5DC3 LYRM2 NAXE CPNE8 PIP4K2A VPS25 FTH1 BEAN1 AQP7P1 NUP155 PPIC GPS1 EYA3
ANP32E LSM12 COX6A1 AC096775.2 CCDC82 SPESP1 CTTN DDIT3 CHCHD6 LCLAT1 FMN1 PRSS30P TXNL1 RTF2 RP11-613C6.4 STK32A AC108448.2 PIGW RAB32 ALDOA DDX43 RP11-1070A24.1 SACM1L GNPDA1 MRPL21
XRRA1 SNAI2 TIMM17A TIPRL ATP5F1B ACY1 NDUFC2 BEST1 TDRD9 RP4-669P10.19 SNCA IDH3A PPP1CB RAP2B HOXD1 CSTF3 RP3-509L4.3 SLC25A5 PPP6R3 PPM1H SULT1C5P SLC16A6 GPR19 OSTC MAGEA9
EIF4A3 HDDC2 DCT SLC30A7 DNAJC3 LYST ZNF622 HSD17B14 AL022067.1 OCA2 MRE11 PALM2AKAP2 WI2-89927D4.1 AVPI1 RPL32P26 RP11-697N18.3 TMEM210 GAPDHS ZUP1 TRPC6 PAGE2B CHKA MORN2 MIMS1 C10orf90
LPIN3 SH3BP4 CNOT9 CDH19 RP11-3K24.2 C11orf65 AL135791.1 PAK1IP1 RP11-611O2.3 SOCS6 HHAT TBC1D7 MIS18A PSMA1 LHFPL5 RP11-529H22.1 ST6GALNAC1 SPCS2 PWP1 OSTM1 GGCT RPS2P45 USP22 CABLES1 TAF9
TPCN2 UBA3 SGK1 ANKRD31 SLC45A2 SRSF3 KDR NQO1 COA3 HLA-DPA3 CCT8 RP11-241F15.1 SLC5A4 BARD1 TDRD12 ABCB5 SLC25A13 HAUS1 CLDN14 NDUFC2-KCTD14 ADAM10 EIF5A2 IDH1 PSMB4 CTNNB1
CTD-2666L21.2 ARHGAP8 PEPD PIR HYCC1 MRPS15 SDHB FNIP1 RXRG SLX9 CTC-448F2.6 MAGEC1 TYRP1 OXSM ANXA5 C21orf91 ANKRD20A8P TRIM63 EIF2S3 ALG8 TFAP2A NARS2 DCST2 RTTN PHACTR1
OBSCN-AS1 ESCO1 ROPN1 ETV5 CTSLP8 SMS RP11-548K23.11 CAPZA1 DYNC2H1 RFLNB CD63 RP11-707G14.8 TTC39A CACUL1 RP3-391O22.3 PRDX3 MRPS18A DOCK7 SPMIP11 SLC35F2 RP11-576C12.1 ATP5PO MLIP EXOC3 FAM167B
SEMA6A MITF CAPN3 PMEL MRPL39 CCDC171 EMSY CDC23 BFSP2 RP11-265B8.5 ARF6 DAP3 NARF ASAH1 CDK2 POPDC3 RP11-340E6.1 RP11-565P22.6 ZZZ3 DAB2 BTBD10 CEP57 GPR161 SYNJ2BP
